# Guggulsterones E

Organism: Homo sapiens
Source: DSigDB
Evidence: PubChem bioassay activity

Targets (6):
- CYP3A4 (cytochrome P450 family 3 subfamily A member 4): Potency 1.0 uM
- NFE2L2 (NFE2 like bZIP transcription factor 2): Ratio Potency (uM) 1.41775 uM; Potency 3.7578 uM
- ESR1 (estrogen receptor 1): Potency 34.2714 uM
- NR3C1 (nuclear receptor subfamily 3 group C member 1): Potency 35.4813 uM
- AR (androgen receptor): Potency 2.4481 uM; Ratio Potency (uM) 3.082 uM; AR Potency (uM) 8.60858 uM; Potency 8.6086 uM
- HSPB1 (heat shock protein family B (small) member 1): Potency 19.4461 uM; Ratio Potency (uM) 28.543 uM
